Gene list: GOBP_CILIARY_NEUROTROPHIC_FACTOR_MEDIATED_SIGNALING_PATHWAY
Species: Mus musculus
Database: MSigDB 2026.2.Mm, GO biological process
Description: ciliary neurotrophic factor-mediated signaling pathway
Exact source: GO:0070120

Members (8):
- Cntf (ciliary neurotrophic factor)
- Cntfr (ciliary neurotrophic factor receptor)
- Il6ra (interleukin 6 receptor, alpha)
- Il6st (interleukin 6 signal transducer)
- Jak1 (Janus kinase 1)
- Jak2 (Janus kinase 2)
- Lifr (LIF receptor alpha)
- Stat3 (signal transducer and activator of transcription 3)
